# Progressive polyneuropathy with bilateral striatal necrosis

Organism: Homo sapiens
Source: Orphanet rare diseases and associated genes

Progressive polyneuropathy with bilateral striatal necrosis is a rare, genetic disorder of thiamine metabolism and transport characterized by the childhood-onset of recurrent episodes of flaccid paralysis and encephalopathy, associated with bilateral striatal necrosis and chronic progressive axonal polyneuropathy with proximal and distal muscle weakness, areflexia, contractures and foot deformities.

Associated genes (1):
- SLC25A19 (solute carrier family 25 member 19): disease-causing germline mutation(s), PMID:19798730

Identifier: ORPHA:217396
Parent terms: is a Disorder of thiamine metabolism and transport; is a Neurometabolic disease
